# TUHR14TKB

Organism: Homo sapiens
Source: Harmonizome dataset CCLE Cell Line Gene Mutation Profiles
Set type: cell line
Association: gene-cell line associations by mutation of gene in cell line
Measurement: gene mutation by hybrid capture sequencing

A immortal human kidney-derived cell line cell that has the characteristics: Japanese renal carcinoma cells. Cell growth is slow. (Cell Line Ontology, CLO_0050897)

Genes (86):
- ABL2 (ABL proto-oncogene 2, non-receptor tyrosine kinase)
- ADAM28 (ADAM metallopeptidase domain 28)
- ADAMTS20 (ADAM metallopeptidase with thrombospondin type 1 motif 20)
- ADGRG4 (adhesion G protein-coupled receptor G4)
- AKAP9 (A-kinase anchoring protein 9)
- ALS2 (alsin Rho guanine nucleotide exchange factor ALS2)
- AURKA (aurora kinase A)
- BAP1 (BRCA1 associated deubiquitinase 1)
- BCL9 (BCL9 transcription coactivator)
- CACNB2 (calcium voltage-gated channel auxiliary subunit beta 2)
- CASP10 (caspase 10)
- CDC42BPA (CDC42 binding protein kinase alpha)
- CDK10 (cyclin dependent kinase 10)
- CDK11B (cyclin dependent kinase 11B)
- CDK18 (cyclin dependent kinase 18)
- CEP43 (centrosomal protein 43)
- CLTCL1 (clathrin heavy chain like 1)
- CNTN1 (contactin 1)
- COL14A1 (collagen type XIV alpha 1 chain)
- CREB3L2 (cAMP responsive element binding protein 3 like 2)
- CTBP2 (C-terminal binding protein 2)
- DDR2 (discoidin domain receptor tyrosine kinase 2)
- DNAH8 (dynein axonemal heavy chain 8)
- DYRK1A (dual specificity tyrosine phosphorylation regulated kinase 1A)
- FANCI (FA complementation group I)
- FLNC (filamin C)
- FLT4 (fms related receptor tyrosine kinase 4)
- FN1 (fibronectin 1)
- FOXP1 (forkhead box P1)
- FURIN (furin, paired basic amino acid cleaving enzyme)
- GPC3 (glypican 3)
- GPR137 (G protein-coupled receptor 137)
- GRIA3 (glutamate ionotropic receptor AMPA type subunit 3)
- GUCY2C (guanylate cyclase 2C)
- HDAC2 (histone deacetylase 2)
- HIF1A (hypoxia inducible factor 1 subunit alpha)
- HSP90B1 (heat shock protein 90 beta family member 1)
- IL1R1 (interleukin 1 receptor type 1)
- ILK (integrin linked kinase)
- ITGB1 (integrin subunit beta 1)
- ITPR2 (inositol 1,4,5-trisphosphate receptor type 2)
- KAT6B (lysine acetyltransferase 6B)
- KDM6A (lysine demethylase 6A)
- KLK7 (kallikrein related peptidase 7)
- LRP2 (LDL receptor related protein 2)
- LTK (leukocyte receptor tyrosine kinase)
- MAF (MAF bZIP transcription factor)
- MAML3 (mastermind like transcriptional coactivator 3)
- MAP3K14 (mitogen-activated protein kinase kinase kinase 14)
- MAPK7 (mitogen-activated protein kinase 7)
- MCL1 (MCL1 apoptosis regulator, BCL2 family member)
- MN1 (MN1 proto-oncogene, transcriptional regulator)
- MYLK (myosin light chain kinase)
- MYO3B (myosin IIIB)
- NCAM1 (neural cell adhesion molecule 1)
- NEK1 (NIMA related kinase 1)
- NEK3 (NIMA related kinase 3)
- NPR1 (natriuretic peptide receptor 1)
- NR1H2 (nuclear receptor subfamily 1 group H member 2)
- NUP98 (nucleoporin 98 and 96 precursor)
- OBSCN (obscurin, cytoskeletal calmodulin and titin-interacting RhoGEF)
- PAX3 (paired box 3)
- PDE4DIP (phosphodiesterase 4D interacting protein)
- PGR (progesterone receptor)
- PKDCC (protein kinase domain containing, cytoplasmic)
- PKHD1 (PKHD1 ciliary IPT domain containing fibrocystin/polyductin)
- PRKD3 (protein kinase D3)
- PRKG1 (protein kinase cGMP-dependent 1)
- RABEP1 (rabaptin, RAB GTPase binding effector protein 1)
- RECQL4 (RecQ like helicase 4)
- STAT5A (signal transducer and activator of transcription 5A)
- STAT6 (signal transducer and activator of transcription 6)
- STK31 (serine/threonine kinase 31)
- TAF1L (TATA-box binding protein associated factor 1 like)
- TCF12 (transcription factor 12)
- TFR2 (transferrin receptor 2)
- TNK2 (tyrosine kinase non receptor 2)
- TNN (tenascin N)
- TP53 (tumor protein p53)
- TP63 (tumor protein p63)
- TPO (thyroid peroxidase)
- TRPS1 (transcriptional repressor GATA binding 1)
- TTN (titin)
- VEGFC (vascular endothelial growth factor C)
- VHL (von Hippel-Lindau tumor suppressor)
- WRN (WRN RecQ like helicase)
